Organism: Homo sapiens
Source: Enrichr library Virus-Host PPI P-HIPSTer 2020
Set type: human proteins that interact, or are predicted to interact, with a virus or viral protein
Resource: http://phipster.org/

Genes (37):
ACTN1 ACTN4 ALB APP ATM BAG3 BRCA1 CAND1 CD8A CDK2 CSNK2A1 CTNNB1 CUL1 CUL3 EGFR ELAVL1 ESR1 EZR GRB2 GSK3B HBM HSPA4 KDM1A MSN NPM1
PLS3 POU2F1 PSMD1 RAD23B SKP1 STAT3 SUMO2 TAP2 TERF2 TP53 UBC YWHAQ

Gene set: Human rhinovirus B70 3D (polymerase)
